Gene list: NUDC
Species: Homo sapiens
Database: Harmonizome dataset Pathway Commons Protein-Protein Interactions
Description: nudC nuclear distribution protein. This gene encodes a nuclear distribution protein that plays an essential role in mitosis and cytokinesis. The encoded protein is involved in spindle formation during mitosis and in microtubule organization during cytokinesis. Pseudogenes of this gene are found on chromosome 2. [provided by RefSeq, Feb 2012] (NCBI Entrez Gene Database, 10726)
Link: http://www.ncbi.nlm.nih.gov/gene/10726
Set type: interacting protein
Association: protein-protein associations from low-throughput or high-throughput protein-protein interaction data
Measurement: association by data aggregation

Genes (1900):
AAAS, AARS1, ABCE1, ABCF1, ABCF3, ABI1, ABR, ACAP2, ACAT1, ACD, ACIN1, ACO2, ACOT11, ACP1, ACSF2, ACSM3, ACTB, ACTC1, ACTG1, ACTL6A, ACTN1, ACTN4, ACTR1A, ACTR2, ACTR3,
ADAM10, ADAMTSL4, ADD1, ADNP, ADRM1, AFDN, AFG2A, AFG2B, AGFG1, AGK, AGO1, AGO2, AHCY, AHNAK, AHSA1, AIDA, AIMP2, AIP, AK2, AKAP8, AKR7A2, AKT1S1, ALDH18A1, ALDOA, ALYREF,
AMBRA1, ANAPC1, ANAPC10, ANAPC13, ANAPC16, ANAPC2, ANAPC4, ANAPC5, ANAPC7, ANKFY1, ANKHD1, ANKMY2, ANKRD11, ANKRD17, ANKRD28, ANKRD44, ANKRD52, ANLN, ANP32B, ANXA1, ANXA11, ANXA2, ANXA3, ANXA4, ANXA5,
ANXA6, ANXA7, ANXA9, AP1B1, AP1G1, AP1M2, AP1S1, AP2A1, AP2A2, AP2B1, AP2M1, AP2S1, AP3B1, AP3D1, AP3M1, AP3S1, APBB1IP, APC, API5, APOE, APOL2, APPL2, APRT, AQR, ARAF,
ARAP1, ARAP3, ARCN1, ARF1, ARF3, ARF4, ARF5, ARF6, ARFGEF1, ARFGEF2, ARFIP1, ARFRP1, ARGLU1, ARHGAP1, ARHGAP17, ARHGAP18, ARHGAP35, ARHGAP8, ARHGEF1, ARHGEF10L, ARHGEF2, ARHGEF26, ARID1A, ARIH1, ARL1,
ARL15, ARL2, ARL5A, ARL6IP1, ARL8A, ARL8B, ARPC3, ARPC4, ARRB2, ASAH1, ASNS, ASPSCR1, ATAD3A, ATG3, ATG5, ATG7, ATM, ATP5F1A, ATP5F1B, ATP5F1C, ATP5ME, ATP5PO, ATP6V0C, ATP6V0D1, ATP6V1A,
ATP6V1B2, ATP6V1C1, ATP6V1C2, ATP6V1D, ATP6V1E1, ATP6V1G1, ATP6V1H, ATR, ATRX, ATXN2L, AURKA, AURKB, BABAM1, BAG2, BAG3, BAG5, BAIAP2, BAZ1A, BAZ1B, BBS1, BBS7, BCAP29, BCAP31, BCAS2, BCCIP,
BCL7C, BCLAF1, BET1, BID, BIN1, BLM, BLOC1S1, BLOC1S2, BLOC1S4, BLOC1S5, BLOC1S6, BLVRB, BNIP1, BOLA2, BOP1, BORA, BRD2, BRD4, BRD7, BRD8, BRIX1, BTAF1, BTBD8, BTRC, BUB1,
BUB1B, BUB3, BYSL, BZW1, BZW2, CAB39, CACYBP, CAD, CADPS2, CALCR, CALD1, CALM1, CALR, CAND1, CANX, CAPG, CAPN1, CAPNS1, CAPRIN1, CAPZA1, CAPZB, CARD10, CASK, CBL, CBR1,
CBX3, CCAR1, CCDC117, CCDC50, CCNB1, CCNB2, CCND1, CCNT1, CCT2, CCT3, CCT4, CCT5, CCT6A, CCT7, CCT8, CD2AP, CD9, CDC16, CDC20, CDC23, CDC25A, CDC25B, CDC26, CDC27, CDC34,
CDC37, CDC37L1, CDC42, CDC42BPB, CDC42BPG, CDC42SE2, CDC5L, CDC73, CDIPT, CDK1, CDK11A, CDK12, CDK2, CDK3, CDK4, CDK5, CDK9, CDKN2AIP, CENPV, CEP97, CFAP52, CFL1, CHCHD3, CHD1L, CHD3,
CHD4, CHD7, CHD8, CHEK1, CHERP, CHMP1A, CHMP1B, CHMP2A, CHMP4B, CHMP5, CHMP6, CHORDC1, CHP1, CHUK, CIB1, CIRBP, CISD2, CKAP5, CKB, CLASP1, CLASP2, CLCN7, CLIC1, CLINT1, CLN5,
CLP1, CLPB, CLPX, CLTA, CLTC, CNBP, CNN2, CNOT1, CNOT10, CNOT12, CNOT3, CNOT6, CNPY3, COASY, COG3, COG4, COG5, COMMD3, COPA, COPB1, COPB2, COPE, COPG1, COPG2, COPS3,
COPS4, COPS5, COPS6, COPS7A, COPS7B, COPZ1, CORO1B, CORO1C, CORO2B, CPLX1, CPNE1, CPNE3, CPSF1, CPSF2, CPSF3, CPSF4, CPSF7, CRBN, CSE1L, CSK, CSNK1A1, CSNK1D, CSNK2A2, CSNK2B, CST4,
CSTB, CSTF3, CTCFL, CTNNA1, CTNNB1, CTNND1, CTSA, CTSB, CTSD, CTSH, CTTN, CUL1, CUL4A, CUL4B, CUX1, CWC15, CYCS, DARS1, DAZAP1, DBN1, DCAF1, DCAF10, DCAF11, DCAF12, DCAF15,
DCAF16, DCAF4, DCAF4L2, DCAF6, DCAF8, DCTN1, DCTN2, DCTN3, DDA1, DDB1, DDB2, DDOST, DDX1, DDX17, DDX18, DDX19A, DDX19B, DDX21, DDX23, DDX39A, DDX39B, DDX3X, DDX41, DDX42, DDX46,
DDX47, DDX5, DDX6, DECR1, DEPDC7, DGKE, DGKK, DGKQ, DHX15, DHX16, DHX30, DHX8, DHX9, DIAPH1, DIAPH3, DIDO1, DIMT1, DMAP1, DMWD, DNAAF10, DNAJA1, DNAJA2, DNAJB1, DNAJB4, DNAJB6,
DNAJC13, DNAJC7, DNM1L, DNM2, DNMBP, DNMT1, DOCK1, DOCK2, DOCK5, DOCK6, DOCK8, DOP1B, DPCD, DPF2, DRG1, DSP, DST, DTL, DTNBP1, DTYMK, DUSP3, DYNC1H1, DYNC1I2, DYNC1LI1, DYNC1LI2,
DYNC2I1, DYNLL1, DYNLRB1, EBNA1BP2, ECHDC1, ECSIT, ECT2, EDC4, EEF1A1, EEF1B2, EEF1D, EEF1E1, EEF2, EEFSEC, EFTUD2, EGFR, EGLN1, EHD1, EHD4, EHMT1, EIF1B, EIF2B1, EIF2B2, EIF2B3, EIF2B4,
EIF2B5, EIF2D, EIF2S1, EIF2S2, EIF2S3, EIF3A, EIF3B, EIF3C, EIF3D, EIF3E, EIF3F, EIF3G, EIF3H, EIF3I, EIF3K, EIF3L, EIF4A1, EIF4A2, EIF4A3, EIF4E, EIF4G1, EIF4G2, EIF4H, EIF5B, EIF6,
EIPR1, ELAVL1, ELF2, ELF3, ELMO3, ELP1, EMD, EML1, ENAH, ENO1, EPB41, EPB41L2, EPB41L3, EPB41L5, EPHA2, EPHB2, EPN1, EPPK1, EPRS1, EPS15, EPS15L1, EPS8, EPS8L2, EPS8L3, ERAL1,
ERBB2, ERBB3, ERBIN, ERCC1, ERCC6L, ERCC8, ERGIC1, ERGIC2, ERGIC3, ERLIN1, ERLIN2, ESD, ESPL1, ESYT1, ETF1, ETV6, EWSR1, EXOC1, EXOC2, EXOC3, EXOC4, EXOC5, EXOC6, EXOC7, EXOC8,
EXOSC10, EXOSC6, EXPH5, EZR, FAF1, FAF2, FANCD2, FANCI, FARSB, FASN, FBL, FBXL7, FBXO24, FBXW11, FBXW2, FECH, FEN1, FERMT1, FERMT3, FGD3, FGD4, FHOD1, FIG4, FIP1L1, FKBP4,
FKBP5, FLII, FLNA, FLNB, FLNC, FLOT1, FNBP1L, FRMPD3, FSCN1, FUBP1, FUBP3, FUS, FYTTD1, G3BP1, G3BP2, GAA, GADD45GIP1, GALC, GALK1, GANAB, GAPDH, GAPVD1, GART, GATAD2A, GATAD2B,
GBA1, GBE1, GBF1, GCN1, GDI2, GEMIN4, GEMIN6, GET3, GFM1, GIGYF2, GLMN, GLRX3, GLYR1, GM2A, GMPS, GNA11, GNA14, GNAI1, GNAI2, GNAI3, GNAQ, GNAS, GNB1, GNB1L, GNB2,
GNB3, GNB4, GNB5, GOLGA7, GOLGB1, GOLIM4, GOLPH3, GOLPH3L, GOLT1B, GOPC, GOSR1, GOSR2, GP1BB, GPRASP2, GPRC5A, GPS1, GPS2, GRB2, GRIPAP1, GRTP1, GSDME, GSK3B, GSPT1, GSTK1, GSTP1,
GTF2B, GTF2I, GTF3C1, GTF3C2, GTF3C3, GTF3C4, GTF3C5, GTPBP1, GTPBP4, GULP1, H1-2, H1-4, H1-5, H2BC13, H3-3A, H3-4, H4C6, HAUS1, HAUS3, HAUS7, HAX1, HBA2, HBE1, HBG1, HBG2,
HBS1L, HBZ, HCFC1, HCFC2, HDAC1, HDAC2, HDAC5, HDGF, HDLBP, HEATR1, HELLS, HGS, HIC2, HIP1, HIP1R, HIRA, HIVEP1, HIVEP2, HK2, HLA-A, HLA-B, HLA-C, HLTF, HMGA1, HMGB1,
HMGB2, HNRNPA0, HNRNPA1, HNRNPA2B1, HNRNPA3, HNRNPAB, HNRNPC, HNRNPD, HNRNPDL, HNRNPF, HNRNPH1, HNRNPH3, HNRNPK, HNRNPL, HNRNPM, HNRNPR, HNRNPU, HOOK1, HOOK2, HP1BP3, HSD17B10, HSP90AA1, HSP90AB1, HSP90B1, HSPA12A,
HSPA1B, HSPA5, HSPA6, HSPA8, HSPA9, HSPB1, HSPBP1, HSPD1, HSPE1, HTATSF1, HTT, HUWE1, IARS1, IDH3A, IFT122, IFT140, IGBP1, IGF2BP1, IGF2BP2, IGF2R, IGHG1, IK, IKBKG, ILF2, ILF3,
ILK, ILKAP, IMMT, INPPL1, INTS1, INTS12, INTS13, INTS3, INTS6, INTS8, IPCEF1, IPO5, IPO7, IPO9, IQGAP1, IQGAP2, IQGAP3, IRF9, IST1, ITGA4, ITGA5, ITGB1, ITPK1, ITSN2, JAK1,
KANSL1, KARS1, KBTBD7, KDM1A, KEAP1, KHDRBS1, KHSRP, KIDINS220, KIF11, KIF1A, KIF20B, KIF21A, KIF21B, KIF27, KIF2A, KIF2C, KIF4A, KIF5A, KIF5B, KIFBP, KIFC1, KLC1, KLC2, KLC4, KLHDC1,
KLHDC8A, KLHL26, KLHL34, KLHL38, KLHL6, KMT2D, KNL1, KNTC1, KPNA1, KPNA2, KPNB1, KRT1, KRT10, KRT16, KRT18, KRT19, KRT2, KRT6A, KRT79, KRT8, KRT9, KTI12, LAMP1, LAMP2, LAMTOR3,
LANCL1, LARP1, LARS1, LAS1L, LDHA, LDHB, LDLRAP1, LEMD3, LENG9, LGALS1, LGMN, LGR5, LIMS1, LIN7C, LLGL1, LLGL2, LMNA, LMNB1, LMO7, LONP1, LRBA, LRCH4, LRP10, LRPPRC, LRRC1,
LRRC40, LRRC47, LRRC59, LRWD1, LSG1, LSM3, LUC7L2, LXN, LYN, LYPLA1, LYPLA2, MACF1, MACROD1, MACROH2A1, MAD1L1, MAD2L1, MAEL, MAGED1, MAGED2, MAGEE2, MAP1S, MAP2K2, MAP2K3, MAP2K4, MAP2K7,
MAP3K3, MAP4, MAP7, MAPK1, MAPK13, MAPK14, MAPK3, MAPK7, MAPK8, MAPK8IP3, MAPKAPK2, MAPKAPK3, MAPRE1, MARCKS, MARK2, MARS1, MATR3, MBD3, MBNL1, MCM2, MCM3, MCM4, MCM5, MCM6, MCM7,
MCMBP, MDH2, MDN1, MED12, MED12L, MED16, MED4, MELK, MEMO1, METTL13, MIF, MLH1, MLKL, MLST8, MOB1B, MON2, MORF4L1, MORF4L2, MOS, MOSPD2, MPP2, MRE11, MRPL19, MRPL43, MRPS23,
MRTO4, MSH2, MSH6, MSN, MTA2, MTA3, MTHFD1, MTOR, MTREX, MVB12A, MVP, MX1, MYBBP1A, MYH10, MYH14, MYH9, MYL12A, MYL12B, MYL4, MYL6, MYL6B, MYLK2, MYO10, MYO15B, MYO18A,
MYO1D, MYO6, MYO7B, MYOF, NAA15, NAA38, NAAA, NACA, NACC1, NAGLU, NAP1L4, NAPA, NAPG, NASP, NAT10, NBN, NCAPD2, NCAPG, NCAPH, NCOR1, NCOR2, NCSTN, NDC80, NDUFA10, NDUFA2,
NDUFS1, NDUFS3, NEDD1, NEK6, NEK9, NELFB, NELFCD, NEU1, NF1, NF2, NFIC, NFKB2, NHLRC1, NIBAN2, NIPBL, NKIRAS2, NOLC1, NONO, NPM1, NQO1, NR2C2, NR2F2, NR2F6, NR3C1, NRAS,
NRBP1, NRDC, NRG1, NSF, NSMCE3, NSUN2, NSUN5, NTPCR, NUBP2, NUCLEOLIN, NUDCD3, NUDT21, NUF2, NUP107, NUP153, NUP155, NUP188, NUP205, NUP210, NUP214, NUP37, NUP50, NUP93, NWD1, OGT,
OLA1, ORC2, ORC3, OSBP, OSBPL10, OSBPL11, OSBPL3, OSBPL8, OXSR1, PABPC1, PABPC4, PABPN1, PACSIN2, PAFAH1B1, PAFAH1B3, PAGE1, PAICS, PAK1, PAK2, PAK4, PAPOLA, PARD6B, PARD6G, PARP1, PARP4,
PARVA, PARVB, PAXIP1, PBRM1, PCBP1, PCBP2, PCF11, PCM1, PCMT1, PCNT, PCTP, PCYOX1, PDCD10, PDCD2, PDCD4, PDCD6, PDCD6IP, PDHA1, PDIA3, PDIA6, PDLIM7, PDS5A, PDS5B, PDZD8, PELO,
PELP1, PES1, PEX7, PFDN2, PFDN5, PFDN6, PFKL, PFKM, PFKP, PFN1, PGAM1, PGAM5, PGK1, PHACTR4, PHB1, PHB2, PHF5A, PHGDH, PHLDA2, PHLDA3, PI4KA, PICALM, PICK1, PIK3C2B, PIK3R1,
PIK3R2, PIK3R4, PIN1, PIP, PITPNA, PITPNB, PITPNM1, PIWIL1, PIWIL4, PKM, PKN2, PKP3, PLA2G4A, PLA2G4B, PLEC, PLEK2, PLEKHA1, PLEKHA2, PLEKHA5, PLEKHA7, PLEKHF2, PLEKHG3, PLEKHH1, PLIN3, PLK1,
PLRG1, PLS1, PLS3, PMF1, PMVK, PNN, PNP, PNPLA2, POC1A, POC1B, POGZ, POLD1, POLE, POLR1C, POLR2A, POLR2E, POLR3D, POLR3E, POT1, PPA1, PPFIA1, PPIA, PPID, PPIH, PPIL1,
PPM1A, PPM1B, PPM1D, PPME1, PPP1CA, PPP1CB, PPP1R7, PPP1R9B, PPP2CA, PPP2R1A, PPP2R1B, PPP2R2A, PPP4R3A, PPP5C, PPP6C, PPP6R1, PPP6R2, PPT1, PRAF2, PRCC, PRDX1, PRDX2, PRDX3, PRDX6, PREB,
PRKAA1, PRKAB1, PRKACA, PRKAG1, PRKAR2A, PRKCD, PRKCI, PRKCZ, PRKD1, PRKDC, PRMT5, PRP4K, PRPF19, PRPF3, PRPF40A, PRPF6, PRPF8, PRR14L, PRRC2C, PSAP, PSEN1, PSIP1, PSMA1, PSMA3, PSMA4,
PSMA5, PSMA6, PSMA7, PSMB1, PSMB2, PSMB6, PSMC1, PSMC2, PSMC3, PSMC4, PSMC5, PSMC6, PSMD1, PSMD11, PSMD12, PSMD13, PSMD2, PSMD3, PSMD9, PSME3, PSTPIP2, PTBP1, PTBP2, PTBP3, PTGES3,
PTK2, PTK2B, PTP4A1, PTPN1, PTPN11, PTPN23, PTPN6, PTPN9, PUF60, PUM1, PUM2, PURA, PWP1, PYCR1, PYGL, QARS, QKI, RAB10, RAB11A, RAB11B, RAB13, RAB14, RAB17, RAB18, RAB19,
RAB1A, RAB1B, RAB20, RAB21, RAB23, RAB25, RAB2A, RAB33B, RAB35, RAB3GAP1, RAB3GAP2, RAB43, RAB5A, RAB5B, RAB5C, RAB6A, RAB7A, RAB8A, RAB9A, RABAC1, RABEP1, RABL2A, RABL3, RABL6, RAC1,
RAC2, RACGAP1, RACK1, RAD18, RAD21, RAD50, RADX, RAE1, RAG1, RALA, RALB, RALY, RAN, RANBP1, RANBP17, RANBP2, RANGAP1, RAP1A, RAP1B, RAP1GDS1, RAP2B, RAPGEF4, RARS1, RASL11A, RAVER1,
RB1, RB1CC1, RBBP4, RBBP5, RBBP7, RBM10, RBM14, RBM15, RBM17, RBM3, RBM39, RBM4, RBM45, RBM7, RBMX, RBX1, RCC1, RCC2, RCN1, RCOR1, REPS1, RFC2, RFC3, RFC4, RFC5,
RFX1, RFX5, RHEB, RHOA, RHOC, RHOF, RHOG, RHOT1, RHOT2, RIC8A, RIF1, RIMS1, RIN1, RING1, RINT1, RIOK1, RMND1, RNF130, RNF17, RNF2, RNF32-DT, ROCK1, ROCK2, RPA1, RPAP3,
RPL10, RPL10A, RPL11, RPL12, RPL13, RPL13A, RPL14, RPL15, RPL17, RPL18, RPL18A, RPL19, RPL21, RPL22, RPL23, RPL23A, RPL24, RPL26, RPL27A, RPL28, RPL3, RPL30, RPL31, RPL35, RPL36,
RPL38, RPL4, RPL5, RPL6, RPL7, RPL7A, RPL8, RPLP0, RPLP2, RPN1, RPS10, RPS11, RPS13, RPS14, RPS15A, RPS16, RPS17, RPS18, RPS19, RPS2, RPS20, RPS21, RPS23, RPS24, RPS25,
RPS27, RPS28, RPS3, RPS3A, RPS4X, RPS5, RPS6, RPS6KA1, RPS6KA3, RPS6KA4, RPS6KA5, RPS6KB2, RPS7, RPS8, RPS9, RPSA, RRAS, RRAS2, RRM2, RSF1, RSL1D1, RSU1, RTCB, RTN3, RUFY1,
RUVBL1, RUVBL2, RXRB, S100A7, S100A8, S100A9, SACK1H, SACM1L, SAR1A, SAR1B, SARS1, SART1, SART3, SCAF8, SCAMP1, SCAMP2, SCAMP3, SCAMP4, SCAP, SCARB2, SCFD1, SCFD2, SCP2, SCRIB, SCYL1,
SCYL2, SDCBP, SDF4, SDHA, SDHB, SEC22B, SEC23A, SEC23B, SEC24C, SEC31A, SEC31B, SEC61A1, SEC61B, SEC61G, SEH1L, SEL1L, SELENBP1, SENP3, SEPTIN10, SEPTIN11, SEPTIN14, SEPTIN2, SEPTIN7, SEPTIN8, SEPTIN9,
SERBP1, SERPINB4, SERPINH1, SETX, SF1, SF3A1, SF3A2, SF3A3, SF3B1, SF3B2, SF3B3, SF3B4, SFI1, SFPQ, SFT2D2, SFT2D3, SGK3, SH2D3A, SH3BP1, SH3GL2, SH3GLB1, SH3GLB2, SHB, SHC1, SHD,
SHOC2, SHROOM3, SIGMAR1, SIM2, SIN3A, SKP1, SLC25A33, SLC25A5, SLC2A1, SLC30A9, SLIRP, SLK, SMAD2, SMAD4, SMARCA2, SMARCA5, SMARCAD1, SMARCB1, SMARCC1, SMARCC2, SMARCD1, SMARCE1, SMC1A, SMC2, SMC3,
SMC4, SMCHD1, SMN2, SNAP23, SNAP29, SNAPC4, SNAPIN, SND1, SNF8, SNPH, SNRNP200, SNRNP40, SNRNP70, SNRPA, SNRPA1, SNRPB2, SNRPD1, SNRPD2, SNRPD3, SNRPE, SNRPF, SNTB2, SNU13, SNUPN, SNW1,
SNX1, SNX12, SNX13, SNX14, SNX15, SNX17, SNX2, SNX27, SNX3, SNX4, SNX5, SNX6, SNX7, SNX8, SNX9, SORBS1, SPC25, SPECC1L, SPEN, SPTAN1, SPTBN1, SQSTM1, SREK1, SRI, SRM,
SRP14, SRP19, SRP54, SRP68, SRP72, SRP9, SRRM1, SRRM2, SRSF1, SRSF11, SRSF2, SRSF3, SRSF4, SRSF5, SRSF6, SRSF7, SRSF9, SSRP1, SSUH2, STAB1, STAG1, STAG2, STAM, STAMBPL1, STARD10,
STARD5, STARD7, STAT1, STAT3, STAT5A, STAT5B, STAT6, STEAP3, STIP1, STK24, STK38, STK39, STMN1, STOM, STOML2, STON2, STUB1, STX12, STX16, STX17, STX18, STX3, STX4, STX5, STX7,
STXBP2, STXBP3, SUCLA2, SUGT1, SUMO1, SUN2, SUPT16H, SUPV3L1, SWAP70, SYK, SYMPK, SYNCRIP, SYNE2, SYNJ2BP, TAB1, TAB2, TAF12, TAF15, TAF5L, TAF9, TAGLN2, TANC2, TAOK1, TAOK3, TAP1,
TAP2, TARDBP, TARS1, TBC1D1, TBC1D10B, TBC1D15, TBC1D17, TBC1D4, TBC1D9B, TBL1XR1, TBL1Y, TBL3, TCAF1, TCERG1, TCP1, TDRD9, TEC, TEDC1, TELO2, TFAM, TFAP4, TFDP3, TFG, TFIP11, TFRC,
TGFBRAP1, THAP1, THOC1, THOC2, THOC6, THRAP3, TIA1, TIAL1, TIMM13, TIMP2, TINF2, TJP1, TJP2, TLE2, TLE6, TLN1, TLN2, TM9SF1, TMED1, TMED10, TMOD3, TMPO, TNFAIP2, TNFAIP8, TNFRSF10D,
TNIK, TNK1, TNPO1, TOM1, TOMM34, TOP1, TOP2A, TOX4, TP53BP1, TP53BP2, TPR, TPX2, TRAP1, TRAPPC3, TRAPPC4, TRAPPC5, TRIM17, TRIM21, TRIM24, TRIM28, TRIP12, TRIP13, TRMT1, TRMT1L, TRPC4AP,
TRRAP, TRUB1, TSC1, TSG101, TTC1, TTC19, TTC4, TTC9C, TTI1, TTK, TTLL12, TUBA1A, TUBA1C, TUBA3E, TUBA4A, TUBB, TUBB1, TUBB3, TUBB4B, TUBB6, TUBG1, TUBGCP2, TUBGCP3, TUBGCP4, TUFM,
TWF1, TXLNA, TXLNG, TXN, TYMS, TYSND1, U2AF1, U2AF2, U2SURP, UBA1, UBA5, UBAP2L, UBC, UBE2M, UBE2N, UBE2NL, UBE2Q1, UBE2S, UBL4A, UBL5, UBN1, UBR4, UCHL3, UCHL5, UCK2,
UGP2, UHRF1, ULK2, ULK3, UMPS, UNC45A, UNC93B1, UPF1, UPF2, URGCP, URI1, USE1, USH1C, USO1, USP10, USP19, USP24, USP37, USP39, USP47, USP48, USP8, USP9X, UTP18, VAC14,
VAMP3, VAMP7, VAMP8, VAPA, VAPB, VARS1, VASP, VAV2, VCAM1, VCL, VCP, VDAC1, VDAC2, VHL, VIM, VIPAS39, VPS11, VPS16, VPS18, VPS25, VPS26A, VPS28, VPS29, VPS33A, VPS33B,
VPS35, VPS36, VPS37B, VPS39, VPS45, VPS4A, VPS4B, VPS51, VPS52, VRK1, VSNL1, VTA1, VTI1A, VTN, WAPL, WASF2, WASH2P, WASHC2A, WASHC4, WASHC5, WASL, WDFY1, WDFY2, WDFY3, WDR18,
WDR31, WDR33, WDR36, WDR5, WDR81, WDR88, WDR90, WDR91, WDTC1, WIPI2, WIZ, WLS, WRAP73, WRNIP1, WSB2, XPO1, XPO4, XPO5, XPO6, XPO7, XPOT, XRCC5, XRCC6, XRN2, YARS1,
YBX1, YBX3, YEATS4, YES1, YIF1A, YKT6, YLPM1, YTHDC2, YTHDF2, YWHAB, YWHAE, YWHAG, YWHAZ, YY1, ZBTB7C, ZC3HC1, ZFPL1, ZFYVE1, ZNF326, ZNF638, ZRANB1, ZW10, ZWILCH, ZWINT, ZYX
